Organism: Mus musculus
Source: Mouse Genome Informatics, Mammalian Phenotype annotations of single-gene genotypes

Genes whose perturbation gives this phenotype (1):
- Star (steroidogenic acute regulatory protein): Star<tm1Klp>/Star<tm1Klp> PMID:9326645

Phenotype: increased circulating corticotropin-releasing hormone level
higher than average amount of CRH in blood; CRH is normally released by the hypothalamus and stimulates the release of corticotropin by the anterior pituitary gland
Identifier: MP:0001754
Parent terms: is a increased circulating hormone level
